Disease: Early-onset autoinflammatory syndrome due to A20 haploinsufficiency
Species: Homo sapiens
Database: Orphanet rare diseases and associated genes
Description: A rare autoinflammatory syndrome characterized by mostly early-onset, recurrent, refractory fever attacks, painful and recurrent mucosal ulceration affecting predominantly gastrointestinal (that may lead to inflammatory bowel disease), oral and genital areas. Additional variable features may include skin rash, psoriasis, axillary dermal abscesses, musculoskeletal disorders, polyarthritis, arthralgia, and autoimmune thyroid disorder. Ocular manifestations (including uveitis, chorioretinal scarring and macular fibrosis secondary to retinal vasculitis) are infrequent.
Identifier: ORPHA:674762
Parent terms: is a Rare systemic or rheumatologic disease with inflammatory bowel disease; is a Genetic autoinflammatory syndrome with skin involvement; is a Autoinflammatory syndrome with immune deficiency; is a Rare hereditary autoinflammatory disease; is a Autoinflammatory syndrome with skin involvement; is a Unclassified autoinflammatory syndrome; is a Unclassified autoinflammatory syndrome of childhood

Associated genes (1):
- TNFAIP3 (TNF alpha induced protein 3): disease-causing germline mutation(s) (loss of function), PMID:30810840 PMID:26642243
